Organism: Homo sapiens
Source: DSigDB
Evidence: ChEMBL activity

Targets (2):
- CYP1A2 (cytochrome P450 family 1 subfamily A member 2): AC50 15848.9 nM
- KDM1A (lysine demethylase 1A)

Compound: tranylcypromine
